PMC4980583 F5
Homo sapiens, Enrichr library PFOCR Pathways 2023

Study: PMC4980583
Set type: genes read from a pathway figure of a published paper
Resource: https://pfocr.wikipathways.org/

Genes (9):
DAXX FLNA MAX MPI NLK SRF TAB2 TNF TRAF6
